Organism: Dictyostelium discoideum
Source: Gene Ontology annotations
Aspect: molecular function
Evidence codes: IEA electronic annotation

Genes annotated directly (2):
- glpD: enables, IEA
- glpV: enables, IEA

GO term: 1,4-alpha-oligoglucan phosphorylase activity
Catalysis of the reaction: 1,4-alpha-D-glucosyl(n) + phosphate = 1,4-alpha-D-glucosyl(n-1) + alpha-D-glucose 1-phosphate.
Identifier: GO:0004645
Parent terms: is a hexosyltransferase activity
Child terms with annotated genes: glycogen phosphorylase activity (2)
